Organism: Caenorhabditis elegans
Source: Gene Ontology annotations
Aspect: molecular function
Evidence codes: IBA biological aspect of ancestor; IDA direct assay; IEA electronic annotation

Genes annotated directly (1):
- mcp-1: enables, IDA PMID:21507950; IEA; IBA

GO term: GDP-D-glucose phosphorylase activity
Catalysis of the reaction: GDP-alpha-D-glucose + phosphate = alpha-D-glucose-1-phosphate + GDP.
Identifier: GO:0080048
Synonyms: GDP:glucose-1-phosphate guanyltransferase activity; glucose-1-phosphate guanylyltransferase (GDP) activity
Parent terms: is a guanylyltransferase activity
